Gene list: PMC10545718__F1
Species: Homo sapiens
Database: Harmonizome dataset PFOCR Pathway Figure Associations 2024
Description: Bioactive lipid-mediated regulation of insulin downstream signaling and lipid metabolism in adipocytes: mechanistic overview (Pathway Figure Optical Character Recognition, )
Study: PMC10545718
Link: https://pfocr.wikipathways.org/figures/PMC10545718__F1.html
Set type: pathway
Association: protein-pathway associations extracted from figures in published literature
Measurement: association by literature curation

Genes (7):
- CD36 (CD36 molecule (CD36 blood group))
- CRAT (carnitine O-acetyltransferase)
- IRS1 (insulin receptor substrate 1)
- PDE3B (phosphodiesterase 3B)
- PDK1 (pyruvate dehydrogenase kinase 1)
- PPARA (peroxisome proliferator activated receptor alpha)
- TG (thyroglobulin)
